Organism: Homo sapiens
Source: Harmonizome dataset DisGeNET Gene-Disease Associations
Set type: disease
Association: gene-disease associations curated from genetic association studies
Measurement: genetic association by data aggregation from genome-wide association and other genetic association studies

Genes (308):
SNCA, LAMC2, ARHGEF7, CASP3, IGFALS, BICD1, DROSHA, FOXO1, GORASP1, NAIP, GARS1, IL6, SERF1A, TBCE, SLC23A2, KCNK9, IGF2, AR, RELA, HDAC2, STAT5A, IL1B, HTT, CALR, VAPB,
BICD2, ZAP70, STMN1, TP53, CDK5, LEF1, MECP2, RNASE4, MDM4, DES, DNAJB2, VDAC2, ACHE, NOS2, EXOSC3, COMP, GFAP, TYMP, CHCHD10, CDK2AP1, MORC2, EPHA4, TMEM41B, NRXN2, LIX1,
NEFH, VRK1, ACVR2B, HDAC9, NRG1, CSF2, SQSTM1, GAPDH, CCDC8, GART, TRA2B, HCN2, ALPP, DNM1, HNRNPR, BCL2L1, EMX1, TFRC, CHML, NEDD8, PVALB, PML, RAB1A, CD47, FUS,
GSK3B, CCN2, DDX20, NCDN, HSPB8, MAP1B, CARM1, NCOR2, IGF1, GEMIN6, GRAP2, SMNDC1, KHDRBS1, ASAH1, BECN1, S100B, MUC1, PAX3, GTF2H4, CAT, EIF3K, GEMIN8, PLA1A, GCG, FCN2,
DMD, CCL21, CHODL, STAT5B, KLF15, SERF1B, DCTN4, NUCLEOLIN, SLC7A10, NUP62, LMNA, HDAC4, ARTN, ATP7A, HEXA, SYNCRIP, SLC1A3, CORO1C, POTEF, CANX, CLOCK, AIMP2, HOXA5, FST, RPL3,
IGF1R, CDK5R1, GTF2H3, AKT1, KIT, UCHL1, STARD13, BCL10, SCAF11, SYT1, GCHFR, LBR, KLF4, SOCS2, SLC25A21, MSTN, NFKB1, SOD1, ANG, LAS1L, CNTN1, RNF19A, LOC105375355, GATA6, TRPV4,
RNPC3, SETX, ZPR1, XCL1, ATP6V1B2, MAPK1, CD40, ANXA1, RAB8A, KDSR, BDNF, DPP4, WNK1, C9orf72, CTNNB1, HAPLN1, RPL9, GRIN2A, ERCC3, APOE, SRF, LSM2, CCL18, TK2, VPS54,
EEF1D, IL12A, SIGMAR1, CDCA5, FBXO38, PPP1R11, ARSF, KIF1B, SRSF1, WDR77, CD2AP, GTF2H2, CYP4V2, DYSF, BEST1, WRAP53, HSPB1, SCO2, IFI44, TARDBP, STRAP, ATAD3A, TRIP4, PGK1, CIP2A,
MAPK14, S100A1, EXOSC8, CHP1, ARHGAP22, CASP8, KHSRP, MYOG, COPA, HCN1, MAGT1, ITGA11, HSPG2, HNRNPA1, UBA1, TBCD, CXCR4, LGALS3, TIA1, PAX7, ALPI, HSPB3, SLCO2A1, DYNC1H1, RYR1,
AHSA1, TTN, BRD2, GJB1, CREB1, PPARG, MAP3K10, BMP4, ERBB4, NCALD, CELF2, EGF, CCL2, SMN2, ELAVL4, CNTNAP1, GTF2H5, ADRB2, GEMIN2, HTRA2, SMN1, KIDINS220, IGHMBP2, S100A10, DCPS,
ACTB, OCLN, MAD2L1BP, ARID4B, STATH, COIL, MDM2, PLS3, PTGS2, NR1D1, POP7, NHERF2, PLEKHG5, ZEB2, NOS1, ERCC2, PSMD4, GM2A, MBP, POLDIP2, TRH, CREM, MNAT1, BCL2, FUT4,
ABCB6, MYH7, NEFL, SPP1, CTF1, PPARGC1A, SGSM3, IAPP, PTEN, MAPK10, TNF, AGRP, OXA1L, ATXN2, ETFA, ALB, CD36, SNRPN, GEMIN4, FBXO32, VIM, ASCC1, PRMT5, SLC25A46, RPS6KB2,
POP5, FUT1, SNURF, PFN1, RBM7, CRK, GTF2H1, CARD16

Gene list: Spinal Muscular Atrophy
A motor neuron disease that is a degenerative neuromuscular disease characterized by motor neuron degeration. (Human Disease Ontology, DOID_12377)
Link: https://www.disgenet.org/browser/0/1/0/C1834690
